TCR signalosome assembly
Gallus gallus, Gene Ontology annotations

The aggregation, arrangement and bonding together of a set of components to form a TCR signalosome.

Identifier: GO:0036399
Synonyms: LAT signalosome assembly; linker for activation of T cells signalosome assembly
Parent terms: is a protein-containing complex assembly
Aspect: biological process
Evidence codes: IBA biological aspect of ancestor

Genes annotated directly (1):
- TESPA1 (thymocyte expressed, positive selection associated 1): involved in, IBA
